Organism: Rattus norvegicus
Source: Gene Ontology annotations
Aspect: biological process
Evidence codes: IEA electronic annotation; ISO sequence orthology; ISS sequence or structural similarity

Genes annotated directly (7):
- Hrg (histidine-rich glycoprotein): involved in, ISS; ISO
- Thbs1 (thrombospondin 1): acts upstream of or within, ISO
- Mir16-2 (microRNA 16-2): involved in, ISO
- Mir322 (microRNA 322): involved in, ISO
- Notch1 (notch receptor 1): involved in, ISS; IEA; ISO
- Mir322-2 (microRNA mir-322-2): involved in, ISO
- Hrgl1 (histidine-rich glycoprotein like 1): involved in, ISS; ISO

Further genes annotated to more specific terms (1):
- Cxcl13 (C-X-C motif chemokine ligand 13)

GO term: negative regulation of endothelial cell chemotaxis
Any process that stops, prevents or reduces the frequency, rate or extent of endothelial cell chemotaxis.
Identifier: GO:2001027
Parent terms: is a negative regulation of endothelial cell migration; is a negative regulation of chemotaxis; is a regulation of endothelial cell chemotaxis
Regulates: negatively regulates endothelial cell chemotaxis
Child terms with annotated genes: negative regulation of endothelial cell chemotaxis to fibroblast growth factor (4)
